Gene set: spasm
Species: Homo sapiens
Database: Harmonizome dataset GeneRIF Biological Term Annotations
Set type: biological term
Association: gene-biological term associations from literature-supported statements describing functions of genes
Measurement: association by literature curation

Genes (14):
- ABCC9 (ATP binding cassette subfamily C member 9)
- ARHGAP9 (Rho GTPase activating protein 9)
- ARX (aristaless related homeobox)
- DLC1 (DLC1 Rho GTPase activating protein)
- FLT4 (fms related receptor tyrosine kinase 4)
- MTHFR (methylenetetrahydrofolate reductase)
- NOS3 (nitric oxide synthase 3)
- PON1 (paraoxonase 1)
- RHOA (ras homolog family member A)
- RHOD (ras homolog family member D)
- SGCD (sarcoglycan delta)
- TOR1A (torsin family 1 member A)
- TSC2 (TSC complex subunit 2)
- TYMS (thymidylate synthetase)
